# SDHC

Organism: Homo sapiens
Source: miEAA, NPInter precursor

microRNAs (3):
hsa-mir-148a, hsa-mir-148b, hsa-mir-320a
